NG-108-15_cell
Homo sapiens, Enrichr library Jensen TISSUES

Set type: genes or proteins expressed in a tissue or cell type
Resource: http://tissues.jensenlab.org/

Genes (19):
- ADRA2B (adrenoceptor alpha 2B)
- P2RY2 (purinergic receptor P2Y2)
- CHAT (choline O-acetyltransferase)
- CACNA1I (calcium voltage-gated channel subunit alpha1 I)
- POLE2 (DNA polymerase epsilon 2, accessory subunit)
- CACNA1H (calcium voltage-gated channel subunit alpha1 H)
- GNA15 (G protein subunit alpha 15)
- STX5 (syntaxin 5)
- KNG1 (kininogen 1)
- JAG2 (jagged canonical Notch ligand 2)
- GTPBP4 (GTP binding protein 4)
- HTR3A (5-hydroxytryptamine receptor 3A)
- XK (X-linked Kx blood group antigen, Kell and VPS13A binding protein)
- AGTR2 (angiotensin II receptor type 2)
- TRIM13 (tripartite motif containing 13)
- WDTC1 (WD and tetratricopeptide repeats 1)
- PSENEN (presenilin enhancer, gamma-secretase subunit)
- GNA11 (G protein subunit alpha 11)
- PDC (phosducin)
